microRNA set: negative regulation of vascular associated smooth muscle cell migration (GO:1904753)
Species: Mus musculus
Database: miEAA, GO Annotations mature

microRNAs (2):
mmu-miR-214-3p, mmu-miR-34a-5p
